G protein-coupled receptor signaling pathway
Candida albicans SC5314, Gene Ontology annotations

The series of molecular signals initiated by a ligand binding to its receptor, in which the activated receptor promotes the exchange of GDP for GTP on the alpha-subunit of an associated heterotrimeric G-protein complex. The GTP-bound activated alpha-G-protein then dissociates from the beta- and gamma-subunits to further transmit the signal within the cell. The pathway begins with receptor-ligand interaction, and ends with regulation of a downstream cellular process. The pathway can start from the plasma membrane, Golgi or nuclear membrane.

Identifier: GO:0007186
Synonyms: G protein coupled receptor protein signaling pathway; G protein coupled receptor protein signalling pathway; G-protein coupled receptor protein signal transduction; G-protein coupled receptor protein signaling pathway; G-protein coupled receptor signalling pathway; G-protein-coupled receptor protein signalling pathway
Parent terms: is a signal transduction
Child terms with annotated genes: adenylate cyclase-modulating G protein-coupled receptor signaling pathway (8)
Aspect: biological process
Evidence codes: IBA biological aspect of ancestor; IEA electronic annotation; IGI genetic interaction; IMP mutant phenotype; ISA sequence alignment

Genes annotated directly (9):
- ASC1 (40S ribosomal protein RACK1): acts upstream of or within, IGI with SGD:S000004722 PMID:21221944; ISA PMID:21221944
- CAG1 (guanine nucleotide-binding protein subunit alpha): acts upstream of or within, IEA
- GPA2 (guanine nucleotide-binding protein subunit alpha): acts upstream of or within, IGI with CGD:CAL0002585 PMID:15302825; IEA
- GPR1 (Gpr1p): acts upstream of or within, IGI with CGD:CAL0006538 PMID:15302825
- LRG1 (Lrg1p): acts upstream of or within, IMP PMID:27788136
- STE18 (Ste18p): acts upstream of or within, IEA | involved in, IBA
- STE2 (alpha-factor pheromone receptor): acts upstream of or within, IGI with CGD:CAL0002035 PMID:19170873; IMP PMID:21998194; IEA
- STE3 (Ste3p): acts upstream of or within, IEA
- STE4 (G protein subunit beta): involved in, IBA

Further genes annotated to more specific terms (6):
- BCY1 (cAMP-dependent protein kinase regulatory subunit)
- TPK2 (cAMP-dependent protein kinase catalytic subunit)
- TPK1 (cAMP-dependent protein kinase catalytic subunit TPK1)
- CYR1 (adenylate cyclase)
- SRV2 (adenylate cyclase-binding protein)
- CSC25 (Ras family guanine nucleotide exchange factor)
